# laminin-321 trimer

Organism: Canis lupus familiaris
Source: Gene Ontology annotations
Aspect: cellular component
Evidence codes: IEA electronic annotation

A laminin complex composed of alpha3, beta2 and gamma1 polypeptide chains.

Genes annotated directly (2):
- LAMA3 (laminin subunit alpha 3): part of, IEA
- LAMC1 (laminin subunit gamma 1): part of, IEA

Identifier: GO:0005612
Synonyms: laminin-7 complex; laminin-7A
Parent terms: is a laminin trimer
